Organism: Drosophila melanogaster
Source: FlyEnrichr library GO Biological Process 2018
Set type: genes annotated to a Gene Ontology biological process

Genes (12):
- raw (raw)
- MAPk-Ak2 (MAP kinase activated protein-kinase-2)
- slim (scruin like at the midline)
- syd (sunday driver)
- XNP (XNP)
- Cln3 (Cln3)
- Lkb1 (Lkb1 kinase)
- cno (canoe)
- Ask1 (Apoptotic signal-regulating kinase 1)
- alph (alphabet)
- pyd (polychaetoid)
- Aplip1 (APPL-interacting protein 1)

Gene list: regulation of stress-activated MAPK cascade (GO:0032872)
